Organism: Homo sapiens
Source: GenCC gene-disease validity submissions

Genes (1):
- RPS17 (ribosomal protein S17): strong (autosomal dominant, Ambry Genetics); strong (autosomal dominant, Labcorp Genetics (formerly Invitae)) PMID:17647292 PMID:19061985; strong (autosomal dominant, PanelApp Australia) PMID:17647292 PMID:19061985

Disease: Diamond-Blackfan anemia 4
Identifier: MONDO:0012924
